Organism: Homo sapiens
Source: Harmonizome dataset DisGeNET Gene-Disease Associations
Set type: disease
Association: gene-disease associations curated from genetic association studies
Measurement: genetic association by data aggregation from genome-wide association and other genetic association studies

Genes (11):
CLCN2, NCOA6, NPR3, GUCY2C, LGALS14, HTR4, PACC1, SYMPK, GUCA2B, BID, GUCA2A

Gene list: Irritable Bowel Syndrome With Constipation
Link: https://www.disgenet.org/browser/0/1/0/C4268639
